# nucleus of the inferior collicular brachium, rostral part

Organism: Mus musculus (genes given as human orthologs)
Source: Harmonizome dataset Allen Brain Atlas Adult Mouse Brain Tissue Gene Expression Profiles
Set type: tissue
Association: gene-tissue associations by differential expression of gene across tissues
Measurement: gene expression by in situ hybridization

High expression (946):
SMIM1, LGALS4, CDH19, RAB33B, SERPINB13, C12orf57, SAMM50, SLC15A1, ATP2C1, SLC38A11, TRIML1, NSF, ORMDL1, TSPOAP1, PIAS2, ANAPC16, RBM41, EIF3L, BCAS1, CEL, MICALL2, DKK1, RNF8, OR1M1, MOS,
FIGNL1, RNASE9, SLC30A1, SLC6A13, MRC1, SLC25A45, HAS1, SLC27A3, NXNL2, P4HB, RUMY1, MLLT6, COL1A2, SCAF11, SEC14L3, CKMT2, KNL1, RAD51D, MYL9, BMP2, RBPJL, ZSWIM4, IL10, FPR2, KRT75,
SLC16A13, HPGD, ITGA11, USP4, ZC3H7B, RNF122, PROS1, SPINT4, EFNA2, PALLD, UNC45B, NOTCH3, NID1, OR4D5, C1QC, TACC3, DCAF6, PHAF1, PFN4, SENP2, GPR15, SLC34A3, OVCA2, GRP, MOCS3,
LTBP4, AMDHD1, COPZ2, SPIC, MYLIP, FHIT, TCF12, NT5C2, TAAR2, SPATA21, MNT, BPTF, FBXW5, FAM174A, ZNF35, MAD2L1BP, MUSTN1, AXDND1, ZNF711, CTSF, SEMA3F, BLOC1S4, B4GALT3, FCGRT, LRP4,
MYO3B, SLC30A8, BARX1, MRGPRX1, HP, LCN2, GJB6, SNX4, OR51A7, ABCC8, NMI, HAUS3, FAM180A, ADRA2C, MAD2L1, OR3A3, CLP1, RNF141, VTN, ADGRF4, DUSP18, ICAM2, SBF1, ZNF627, RFT1,
TMEM41A, ZNF583, COL4A6, HVCN1, PRDM11, TMOD4, GATA4, YWHAG, FAM151B, INKA1, LRIG3, PRF1, SLC22A8, PRKAG3, NAA30, TXK, SLC35D4, MVP, OLFML3, VSTM4, SELENBP1, INTS14, CD14, VWF, FBH1,
PNMA3, ZNF449, ZPLD1, MCM6, SP6, CFL2, CCR8, CSF2RA, SPICE1, RPRD1A, FAM47A, IKZF4, OTUD6A, PRPF4, CAPRIN2, KPNA4, ZNF691, SUPT5H, CES3, SPIDR, MITD1, COLEC12, SLC13A3, BTC, RHOH,
ZBTB17, STK33, GASK1B, PDCD2L, GNA12, GON4L, PPIF, SAR1A, PEX12, WNT3A, ZNF580, FITM1, LRRC19, COL1A1, CYTL1, RAB33A, HEPACAM2, HPSE, GGN, MFNG, CPA4, SLCO2A1, SCX, BTBD7, PP2D1,
PKIA, KATNA1, IL2RA, C1orf185, NCBP2, NR2E3, LRRC39, MDK, UBE2L6, UBAC1, FKBP5, ITGB7, CENPI, HNRNPM, MYOC, ANGPTL3, ZNF567, AKAP3, TMEM82, FBXO24, GXYLT1, WDR44, COMMD1, MEI4, ATR,
ALDH1A2, SIX1, TTC21B, TCHHL1, SOCS4, RHBDL2, NOP2, TMEM64, ARHGEF39, CIP2A, PCNX1, IFI35, DENND6A, ITM2A, TNFRSF18, WIPI1, RNASE12, ARHGAP30, AIRIM, EEPD1, OR8H1, KIF4A, COXFA4L3, SPARC, ST3GAL6,
RSPO1, NDUFS3, JMJD6, RPP40, RPS27L, MRI1, GANAB, GRXCR1, UTP15, CNOT6, SDR9C7, SERPINB12, CASP4, ACKR5, AEBP1, LIPK, TXNDC2, HEPH, VCAM1, CYB5D2, SERPINH1, HEPHL1, TNS3, CYBA, ACTL9,
COPS7B, PARP10, PRELID2, NAGS, KHNYN, DPY19L4, CES4A, PDE3B, VPS18, LZTR1, ANGPTL2, PKIB, IL12RB2, PARP12, TLR2, TGIF2, SEPTIN12, LCT, TSPAN8, LOC100129520, MPPED2, FAM110C, TRIM8, IRF7, CD3D,
OSER1, TMEM120A, NAT8, RAG1, ATP5MC1, LOC152586, MARVELD1, MYF6, FYCO1, TPX2, EGFL7, UGT1A4, RASL10A, CSTF3, CPB2, CA3, RARG, MAB21L4, CLIC1, GRN, TMEM240, ANKRD53, NRL, NXT2, NR1H3,
CCDC51, SMC2, LY86, LEPR, ADAM20, SLC6A20, SLC22A13, OR1J1, CCDC14, UCP1, S100A5, CENPU, UBALD2, C2CD4A, CNGA1, ANTXR1, CYSRT1, SYPL2, PLD4, CCL20, TNFAIP2, PEAR1, LCP2, RAD9B, DOK7,
FCMR, MRRF, TERF2IP, OR4Q3, NSL1, ELL3, RNF135, SLC7A11, CFAP74, GBP6, SPATA19, CLCA4, CHD1, KPLCE, ZNF524, SHMT2, RRP9, CNOT3, SYAP1, CXXC1, MBTD1, IL24, ARSI, POP7, SYDE1,
TRIM68, CHST11, BLOC1S5, C16orf95, FABP12, PDXP, MYO1D, REG4, IKZF5, ZKSCAN2, CTRC, EDN1, DNMT3B, LGSN, CMBL, SLC26A11, UBD, PRSS58, TSC22D2, GCAT, SMPDL3B, GLDN, PARP3, RPL37, TOMM40L,
KLF2, CALCRL, TLL1, MMP10, CARD11, SLC2A9, KLB, PLCZ1, ARHGAP6, MCOLN2, NFX1, ZNF496, POPDC1, ANKMY1, SGK2, ADAM12, LILRA5, VSX1, CFAP119, OR13D1, GARIN1B, EDNRA, ARG2, KYAT1, RSL24D1,
MRPL24, FANCC, DNASE1L3, RBL2, DESI1, NOD2, PHEX, MYLK, RPE65, CRNKL1, KCTD13, ZNF317, C1orf52, SLC71A2, RRAS2, PIGN, DDX6, FUCA1, SYTL3, SEPTIN6, DUOXA2, FIBIN, NUP160, DHTKD1, CPED1,
FZD2, AIFM1, AMN, KLHDC8B, THOC1, RIPK1, ADAMTSL1, REEP2, SPINDOC, CPSF4L, CLPSL2, CIITA, CP, STMND1, TINAGL1, CFB, PASK, TXNDC16, AAMDC, MRC2, RMP64, SLC6A12, LRRIQ3, ELP2, OR13A1,
HINFP, TEX47, RAD9A, SMC4, TGFB1, CSRP3, NYX, FANCD2, PTPRE, GCM1, DDX4, TMT1B, HDX, FOXD1, FGD4, CALHM5, NID2, TBX19, LRMDA, HUS1, TNFRSF1A, GRAMD2A, ZNF605, PYGL, SRGAP1,
OR2AG1, UTP4, LIMA1, CHRNA10, WDR73, KIF16B, ARK2N, TAF3, PARP14, C11orf86, AOAH, NMNAT1, C15orf40, SPAG4, TRPA1, IER5L, DTD2, TIFA, C4orf36, UPP1, LPCAT3, OR51D1, EIF5A, FGF5, MMP28,
KCTD19, UGT1A1, LRRC25, NAA16, ST8SIA6, WNT9A, ITIH2, CFAP20DC, MARVELD2, CCDC159, LAMP2, ZMAT1, SLC2A1, ERICH1, KRT36, DCHS1, KLHL42, GKN2, PPP4R3B, RPL12, UACA, IL18R1, NDC80, SEPTIN14, SERPIND1,
SEPTIN10, ZFYVE26, NCBP3, GLIS1, ENPP1, NUP93, SLC25A53, UQCC6, GSTM5, HIGD1C, APOA5, TSEN2, SLC35G1, PABPC4L, CHP2, RBM48, PJA2, MFAP5, PRDM6, TOR1B, IFI16, COL13A1, TEX13A, SLC2A8, ZFP36,
CCDC158, SLAIN2, C16orf90, EGFL8, ARR3, CDC40, FBXO43, TRAPPC6A, PQBP1, CFH, EPHX3, CTRB2, RBAK, KRTDAP, KMO, RTL4, FCGR2A, PTPRB, ARPC5L, FAM90A1, KIRREL1, TSPO2, NEMP2, VPS51, CFAP184,
WDR91, GFOD2, ZNF518B, DPY19L2, TRMT44, FAM161B, CDC14B, BCL2L15, ADGRD1, MXRA8, ZFYVE19, CLDN23, ARL1, ECI1, NR1H4, MS4A8, TRIM71, SACK1F, MSANTD1, PYGB, CHAT, KCNJ8, CAPS2, CD36, MUC5B,
CZIB, TCF19, CCDC166, ADGRA2, NIM1K, ACTRT3, GPR146, PNN, BST1, DIAPH3, CSRP1, ADCY7, ZIC3, STOML3, UBTD1, SLC10A6, SUSD5, FBXL9P, GLI2, TRAM1, XDH, CTDSPL2, KRT79, DHX16, CD300A,
CSHL1, CLU, CAVIN1, DMRT1, ITGA5, NKAIN3, NSD2, LARP7, PAQR5, TBX4, ICOS, LCN12, URB2, GOLPH3L, NINL, BGN, CYB5R2, PPA2, MMP23B, FBXO16, CREB5, HS1BP3, OR1L6, MBNL1, PDCD1,
CNOT10, CRISPLD2, KIAA0825, LRP5, LDLRAP1, EFCAB9, CDCA5, CUL1, GAL3ST4, MTG2, EIF2B1, P2RX1, ELMO2, CCN2, NIBAN2, SPINK5, WDR11, TBATA, MPV17L2, BPGM, CLVS2, TNFSF4, VCL, TRMT10B, SFTPC,
CHRNE, PTGDS, DBNDD2, EFEMP1, ARRDC3, BANF1, SCYL3, HS2ST1, BMP6, FAT4, TEX30, RBM6, PLAG1, HDAC2, NLRP12, SHBG, ETV2, VPS45, MET, NFYC, ANKRD23, DUS2, RIPK2, KRT76, GNGT2,
IAPP, PLAT, SLC14A2, S100A1, CSPG4, PPIA, ENG, STAP2, IL21R, FN1, PIWIL4, MMS22L, TMPRSS11D, NEURL3, INTS4, INTS15, TREX2, CCDC117, IL33R, NR3C2, KCNMB2, CERS6, ILDR1, XPA, PTPN21,
ITGB2, GPR141, TRIM55, PRG2, TEX55, CPXM2, C15orf61, PROX1, FBN1, GOLT1A, ZBTB37, MCAT, NHLRC2, ACYP1, ZNF648, KRT8, ABCA8, MRPL44, LYSET, ABCA12, RIN1, ITPKA, CCDC110, DYNLT5, SPON1,
TOX, PTPRT, LAPTM4A, S100A6, IL10RA, ZC4H2, RASSF7, ENC1, P2RY12, BMP4, NEUROD6, LAMC2, A4GALT, CNTNAP1, PCOLCE, ZNF778, OR11A1, ALOXE3, NEDD1, ST3GAL1, TMEM174, PTER, SCARF2, JMY, FAAP24,
ITK, ZWILCH, TKFC, DTWD1, DRAXIN, TLCD2, CDH16, LRCOL1, RPE, NFATC3, MACC1, DHRS1, CAPG, MAGEE2, THBS2, GBGT1, PLPPR4, CGAS, ZNF354C, SLC25A20, DMRTB1, MEX3A, PRDM5, MFSD2B, SPO11,
RFX4, CAB39, FRRS1, AP2M1, MTCL3, LY6G6D, FGFBP3, LCA5L, CTSC, EZH1, USP36, HERC6, PCDHGA4, SPINT1, CGRRF1, MIEF2, ABCA9, HSF5, SOX14, BMP5, MMP14, RASIP1, ATL2, TNFSF13, POGLUT2,
LY9, OR56A4, RASAL3, TBXA2R, EIF3E, GJB2, LAMA1, ACOT12, EHD1, APOE, CDK5R1, BMPR1A, YOD1, PTH2R, ITGB1, PPP2R5D, ANKRD9, SH3TC2, PHLDB2, PTGES3L, SUN5, ACSM5, SAMD4A, TSLIG3A, APOA2,
SLC25A26, LYZL1, POU4F2, ANKEF1, SIX3, MYL2, BZW1, SLC19A1, CHSY1, RXRG, ARHGAP28, PCDHGC4, DOK2, RASL12, NEUROD4, PDGFRA, CHORDC1, ACE2, NUFIP2, POF1B, CBFA2T2, OR10P1, UCP3, TSGA10IP, NFRKB,
PRR16, DIDO1, OR52I2, IL25, ST18, MAP3K6, DEUP1, LYZ, DRC11, ZFYVE21, MBD3L1, PRSS45P, KANK3, RUNX1T1, TMEM71, OR10C1, EEF1D, LYG1, POLR2J, SLC29A4, LOXL4, PGPEP1, RHOBTB1, TNFSF18, FKBP7,
RHPN1, USP18, C2, GDF2, UNC13C, PGM5, MMP19, CD163, PDGFRB, CYP7B1, B3GNT5, MYOCD, LOC102723899, CSAD, EDNRB, MTHFS, ITGBL1, TRNAU1AP, ZNF416, KIF9, HDAC10

Low expression (643):
ZNF879, PCYT1B, RGS20, NDUFA7, CEP295NL, KRTCAP2, B3GAT3, WDPCP, SIRT4, FSD2, HMGXB3, LRRC71, TRARG1, SPEF1, NHEJ1, CYB561D2, HYPK, ZNF592, NAT8B, AAR2, MOSPD2, DEPDC7, XIRP2, LOC728763, ATG12,
LARS2, C22orf23, HS3ST2, HACD1, HOXB13, SPATA18, KRT14, BTK, PHRF1, SH3PXD2A, METTL23, GIMAP4, HMCN1, HM13, GALNT7, SPRR1A, SNRPD3, PTP4A2, ARL6, INHBA, ATG2A, CAPN3, PRDM4, COL9A1, EME1,
CRX, CASC3, DERL3, DRAM1, STK26, CUL5, ANXA7, FABP3, DNAH6, RAB5C, DNAJB7, ZBTB21, SUPT3H, WNT7A, IRF8, TMEM62, RBKS, PRSS21, GPR6, MFSD12, SLC38A7, UMOD, NSUN6, PSMD13, HSD17B10,
SLC35D2, TMED3, ASB9, ONECUT2, ADM, PGAP3, ASB5, CASK, SLC25A31, MPP4, UTP25, PRKAB1, CETN3, FCF1, ALKBH1, ACTL6A, RPS6KA6, PRMT3, NAGK, PPP1R2, NPB, DACH2, FPGS, HOXB6, RPP14,
ATOH8, BMPR1B, PDIA2, TLX2, LHFPL1, ODF2L, ATAD2B, OSM, CCDC180, BTBD1, MIEN1, MORC2, CNOT2, MORN3, SRMS, EPS8L1, ANKS3, MPHOSPH9, POPDC2, BIRC5, EPB41L5, ANKRD13D, NANP, LSM3, CYP24A1,
NIT2, CHST10, C11orf52, ACP1, TMEM185A, RIOX2, H2AC15, ROS1, GUCY1B1, MORN1, APOC2, CFAP58, USO1, EDEM1, C1orf115, ANKRD61, TMC4, TCP11L1, YARS2, C10orf90, STX17, FAM135A, GATAD1, PROSER1, ATP1B4,
ACACB, PPCDC, MYBL2, FOSB, DNAJC1, CEPT1, TIGD4, SMIM5, EPM2A, DPH7, NAB2, KIF26A, ATG16L1, ME2, CSPP1, KNOP1, GHRH, ACTBL2, TONSL, DAND5, GPRIN2, RNF19B, TCF15, SLC17A2, SCN4A,
HOXA2, SPON2, LRRC34, ANAPC13, MIER3, LY6G6C, CPNE3, GLI1, ETFDH, AQP1, GALNT4, PIGK, WLS, RIPK3, ZNF579, ZCWPW1, TMEM117, MAGEB16, SRR, RRP12, PHYKPL, USP5, DNAJB4, LSM10, ZBTB40,
PRRX1, TRIM39, CDK15, GOLGB1, TBX21, SHPK, EPPK1, METTL14, ZNF628, BRI3, PDCD6, GPR75, IKBKG, MAPK1IP1L, IFIT1, CLCC1, EIF2B4, PRSS35, EFHC2, STX3, SALL3, CC2D1B, IL6, GPR180, ZMPSTE24,
CEP89, GYS1, IQCJ, CPNE2, XCL1, ACVR1, MRPS18B, DUSP9, DCAF15, COL2A1, DENND10, SLC31A1, FFAR2, ZNF142, VCPKMT, WWP2, ITGA2B, FANK1, DGUOK, EBI3, PLA2G2E, KRT84, C14orf180, IBSP, TAPT1,
UTP14A, FDXR, FRMPD4, APOM, PATL1, OR1D2, PCF11, KRT17, TMEM9B, F10, HIVEP3, MRPS11, PILRA, MTIF3, RB1CC1, SGSM3, ZC3H8, RIIAD1, EMC10, PIGF, SPATA7, CMPK1, PCIF1, SLC7A5, MRPL37,
AARSD1, TRAF1, HAT1, NCF2, HAND1, SPATA31G1, TAF1D, FUT4, CABLES1, PARPBP, MICU3, CCDC83, C1orf74, NCOA2, PURG, USP16, PROK2, SEPTIN3, NAPRT, ABHD12B, TADA2B, LRRC8D, SFTPA1, TMPRSS7, HDAC4,
VDAC1, ORC2, PYROXD2, PHF8, SMPDL3A, PRDX2, ENTPD5, RALA, EFNA5, BTAF1, YES1, ZAN, GSX1, BBS5, C2orf42, IL36A, BACE2, LRRC27, MINAR1, AFG2A, PRSS50, DENND3, DDX21, CCDC178, TARM1,
LENEP, TMEM80, GYG1, CD3E, ECH1, WDR46, SELP, CATSPER1, SH3YL1, AGBL4, SAXO1, SYNC, INTS12, PYCR2, MACO1, GSTM2, USP1, VHL, IFT74, IPO5, ARID3A, GOLGA5, DRC10, TM7SF2, ANKRD39,
NDUFAF1, SPRY4, SLC33A1, PPP2R2B, METTL9, IDH3A, MCM4, APMAP, NTN3, AP1AR, CHAF1B, NR0B2, TBC1D23, DIAPH1, NDUFC2, EXOC5, CLN6, FASTKD2, CFAP69, PCDHGB1, BRD7, BPIFA2, GNS, TMTC2, LEO1,
RABGAP1L, LRIT1, LVRN, CXCL16, LSG1, BICDL1, MFAP3L, HUNK, SLC39A2, UTP18, DRC2, ELF4, MSH2, ERICH3, MKKS, SRL, AADACL4, MOGS, TSR3, ENTPD2, WDR4, SLC24A4, ALPK2, MR1, TOX4,
TLR8, QNG1, FABP5, ART5, CCDC18, CEP55, MRPL54, GSX2, CAV2, TRPC5, PLAAT5, TMEM273, VEPH1, KNSTRN, CEP41, SLC5A7, AKR1D1, CMC2, ALDH1L2, SNX10, BABAM2, MGMT, IFT140, CLYBL, RAD50,
MRPL9, ITPKC, C8G, SPECC1L, BORA, SLFN5, TIGD3, IGLON5, EVA1B, FBXO27, CRYBG2, BID, GUF1, LRRC30, RAB39B, SPMIP10, VMA22, TRMT1, PTPRG, SPRTN, SRXN1, BARX2, SPOUT1, SNTA1, CCDC122,
LTK, TEFM, BBS1, DND1, TRMT11, STAMBPL1, AANAT, RPL7L1, TFE3, BPI, KIF12, ZNF704, FKBP11, RAMAC, FNDC5, RIDA, PEMT, DIP2C, ATG10, P2RX3, KRT18, STK11IP, LYPD3, MYH10, URI1,
CCDC32, SNX31, CEBPA, PKD2L2, MSLN, GKAP1, TMEM38B, NUP210, STK3, NTRK3, IRGC, BHMT2, TRAF7, IARS2, SPN, PEX6, PRKAG1, PER3, AVIL, CPT1A, NDUFAF7, OSTM1, REV3L, LGALS12, PHF21B,
TBC1D19, FHAD1, AVL9, ATG14, SOX21, PTRH2, PHB1, ADAMTS10, CCL13, TMEM204, TNFRSF10A, MISO1, FARS2, MRPS23, MYCT1, CELA2A, LIMD1, PRELID3B, GJA3, COX4I2, NOP9, EIF2S1, MRPS2, UBE2U, CDCA7,
HOXB3, NHLH1, ZUP1, ZNF385B, ADGRF1, RBBP9, KGD4, MOSPD1, LGR5, SLC25A36, ENY2, CCDC185, ANKS6, ASIC5, HYKK, IFT22, OR4K1, HOXC6, IDUA, CYTH1, CPNE1, UBE2A, C10orf88, LMX1B, PPIH,
CHRNB1, MARS2, MRPL13, POLDIP3, TCF23, EML6, ARK2C, LPCAT1, ZC2HC1B, TRPM5, HCK, ZBTB41, MRPL46, SLC24A5, NDC1, TMCO6, SLC10A1, SH3BGRL3, NRBP1, GRHL2, LIN28B, IQCH, LOC101928991, FABP1, GUCD1,
GAS2L3, KATNBL1, RNF38, MEP1A, ASB14, LRRC73, ZNF260, RPS17, MEGF8, WEE2, TEX22, ELAC2, COPS7A, FAM81B, DHH, GINS1, GPALPP1, EIF2A, STRN3, PAK6, CDKN2AIP, IFT27, MAP9, ARHGAP15, HAUS4,
SSH2, CS, PARP4, C8orf33, BCORL1, MMP7, MIGA1, FAM117A, ZFP90, FIBP, GPR61, MIOX, CUL4A, COG4, CEP126, STK11, LMLN, ITFG2, HFM1, CCL17, UCK1, PTPRCAP, BRAP, APOO, TNIP3,
HOXB1, ZC2HC1C, EEF1E1, RNF139, DDX47, ORAI1, SRBD1, SLX4, COLEC10, DRC7, CACNG4, METTL18, SPAG16, NR2C2AP, SDHB, TBX2, TLNRD1, PLA2G4F
